Organism: Drosophila melanogaster
Source: Gene Ontology annotations
Aspect: cellular component
Evidence codes: IBA biological aspect of ancestor; IDA direct assay; IEA electronic annotation; ISS sequence or structural similarity; NAS non-traceable author statement

Genes annotated directly (5):
- Cpsf100: part of, IDA PMID:19450530; IEA; IBA
- Cpsf73: part of, NAS PMID:12068918; IDA PMID:19450530; IBA; IEA
- Cpsf160: part of, IBA; ISS PMID:10908584; ISS PMID:9604891
- Clp (Clipper): part of, ISS; IBA
- Sym (Symplekin): part of, IDA PMID:19450530; IBA

Genes annotated directly: part of, IBA (5):
- Cpsf6
- CstF64 (Cleavage stimulation factor 64 kD subunit)
- Fip1 (Factor interacting with poly(A) polymerase 1)
- Ssu72 (Ssu72 CTD phosphatase)
- Wdr33 (WD repeat domain 33)

GO term: mRNA cleavage and polyadenylation specificity factor complex
A multisubunit complex that binds to the canonical AAUAAA hexamer and to U-rich upstream sequence elements on the pre-mRNA, thereby stimulating the otherwise weakly active and nonspecific polymerase to elongate efficiently RNAs containing a poly(A) signal.
Identifier: GO:0005847
Parent terms: is a mRNA cleavage factor complex
